Organism: Caenorhabditis elegans
Source: Gene Ontology annotations
Aspect: molecular function
Evidence codes: IBA biological aspect of ancestor; IPI physical interaction

Genes annotated directly (2):
- hsp-90 (Heat shock protein 90): enables, IPI with UniProtKB:P04150 PMID:26593036
- nhr-6: enables, IBA

GO term: nuclear glucocorticoid receptor binding
Binding to a nuclear glucocorticoid receptor.
Identifier: GO:0035259
Parent terms: is a nuclear receptor binding
